GO term: positive regulation of cytoplasmic translation
Species: Nakaseomyces glabratus CBS 138
Database: Gene Ontology annotations
Description: Any process that activates or increases the frequency, rate or extent of cytoplasmic translation.
Identifier: GO:2000767
Parent terms: is a positive regulation of translation; is a regulation of cytoplasmic translation
Regulates: positively regulates cytoplasmic translation
Aspect: biological process
Evidence codes: IEA electronic annotation

Genes annotated directly (1):
- CAGL0F00495g: acts upstream of or within, IEA
